Organism: Mus musculus
Source: MSigDB 2026.2.Mm, Mammalian Phenotype Ontology

Members (11):
- Sox9 (SRY (sex determining region Y)-box 9)
- Hoxd11 (homeobox D11)
- Fgfr2 (fibroblast growth factor receptor 2)
- Lmx1b (LIM homeobox transcription factor 1 beta)
- Cant1 (calcium activated nucleotidase 1)
- Slc35d1 (solute carrier family 35 (UDP-glucuronic acid/UDP-N-acetylgalactosamine dual transporter), member D1)
- Chst11 (carbohydrate sulfotransferase 11)
- Ifitm5 (interferon induced transmembrane protein 5)
- Sh3pxd2b (SH3 and PX domains 2B)
- Dact1 (dishevelled-binding antagonist of beta-catenin 1)
- Pitx1 (paired-like homeodomain transcription factor 1)

Gene list: MP_ABNORMAL_ILIUM_MORPHOLOGY
any structural anomaly of the broad, flaring portion of the hip bone, which is distinct at birth, but later fuses with the ischium and the pubis
Exact source: MP:0005354
